prion
Homo sapiens, Harmonizome dataset GeneRIF Biological Term Annotations

Set type: biological term
Association: gene-biological term associations from literature-supported statements describing functions of genes
Measurement: association by literature curation

Genes (48):
A2M ABCB1 ADAM10 APCS APP ATXN3 BACE1 BAX CACNA1A CACNA2D1 CASP12 CASP3 CD44 CD55 CHGA CHGB CLU CR2 CST3 DNAJB1 GSN HCRT HECTD2 HSPA4 HSPD1
HTT LRP1 MAP2 MAPT MTF1 NFIL3 NFKB1 PADI2 PER2 PLAT PLG PRNP PTGS2 RAB11A RPSA SIRT1 SNCA SP1 TARDBP TP53 TTR YWHAQ YY1
